tbx-7 (Putative T-box protein 7)
Caenorhabditis elegans, GTRD 18.06

Method: at least one ChIP-seq meta-cluster of the factor in the promoter, -1000 to +100 bp from the transcription start site

Bound genes (174):
E02H1.1 W02H5.2 bmy-1 F10E9.7 atad-3 pqbp-1.2 mtcu-2 F10E9.4 C49A9.10 cyn-4 21ur-8401 Y41D4A.6 T14B4.3 C45B11.8 prp-19 rpl-37A F10E9.11 F01F1.3 ZK265.10 ZK994.7 W03C9.5 sre-23 melo-2 rab-7 uncp-18
micu-3 F26G1.1 intk-1 lin-35 dnj-28 ced-5 hda-11 Y48A6C.4 C45B11.9 emb-1 pfd-5 ekl-6 rpl-3 wshc-4 K12H4.5 dhs-1 eel-1 exos-8 R12C12.8 his-68 21ur-13444 M01F1.9 F59C6.15 Y49F6B.2 Y41D4A.4
F09E5.18 ttll-4 hsp-90 col-71 T03F7.8 lmtr-3 C13G3.6 pptr-2 cpsf-1 21ur-6245 Y50D4C.5 C47E8.4 chaf-2 xpo-7 Y75B8A.31 sas-4 bop-1 ZK994.t2 wbp-4 cnk-1 spe-48 F25H9.7 copz-1 F01D4.5 exos-9
coa-3 pph-4.1 C01B10.9 ppcd-1 exoc-7 cest-5.1 Y43F8C.22 mlcd-1 ssup-72 F59C6.18 ahsa-1 W02H5.11 idhg-1 Y73B6BL.29 cav-2 C04A11.t1 ecps-1 rae-1 phka-1 mut-15 adm-4 F08B6.1 sup-35 ufd-3 his-67
W04C9.4 bag-1 rom-4 C01G10.7 vps-51 tufm-2 VC5.2 T07F10.3 Y71G12B.30 smu-2 gfm-1 ldp-1 Y62F5A.12 sluh-7 mppb-1 Y49F6B.8 thoc-5 dhhc-4 W02H5.17 F44E2.9 tag-124 supr-1 calu-2 duo-3 C13G3.8
C53B4.3 mog-3 atp-5 eif-4A3 Y38H8A.10 akap-17A Y32B12B.4 alg-5 mrpl-18 mrps-35 ears-2 mrps-28 Y106G6H.16 sws-1 pak-2 set-2 mog-4 F35D11.4 vps-20 F10E9.5 C07H6.2 mrt-2 T03F7.14 mys-1 cwc-15
mex-1 F56G4.6 lrpr-1 npp-6 Y54E10A.10 F13A7.14 F09E5.11 spgt-1 rict-1 spd-5 K10D2.5 pinn-1 mff-2 lig-4 fib-1 anr-58 F59C6.19 F44E2.8 cyn-10 ska-1 nrde-2 rps-24 atx-2 T02E1.9
